H3K9me3 Brain Anterior Caudate
Homo sapiens, Enrichr library Epigenomics Roadmap HM ChIP-seq

Set type: genes marked by a histone modification in a cell type, from ChIP-seq
Resource: http://www.roadmapepigenomics.org/

Genes (123):
- ADAD1 (adenosine deaminase domain containing 1)
- ADCY7 (adenylate cyclase 7)
- ALX1 (ALX homeobox 1)
- ARHGAP39 (Rho GTPase activating protein 39)
- CAPZA3 (capping actin protein of muscle Z-line subunit alpha 3)
- CD163 (CD163 molecule)
- CD300LD (CD300 molecule like family member d)
- CDC27 (cell division cycle 27)
- CETN2 (centrin 2)
- CLDN14 (claudin 14)
- CSRP3 (cysteine and glycine rich protein 3)
- CTAGE1 (cutaneous T cell lymphoma-associated antigen 1)
- CTAGE15 (CTAGE family member 15)
- CTAGE4 (CTAGE family member 4)
- CTAGE6 (CTAGE family member 6)
- CTAGE8 (CTAGE family member 8)
- CTAGE9 (CTAGE family member 9)
- CYP2F1 (cytochrome P450 family 2 subfamily F member 1)
- CYP2F2P (cytochrome P450 family 2 subfamily F member 2, pseudogene)
- DCAF12L1 (DDB1 and CUL4 associated factor 12 like 1)
- DCAF12L2 (DDB1 and CUL4 associated factor 12 like 2)
- DCAF4 (DDB1 and CUL4 associated factor 4)
- DCAF4L1 (DDB1 and CUL4 associated factor 4 like 1)
- DCAF4L2 (DDB1 and CUL4 associated factor 4 like 2)
- DEFB118 (defensin beta 118)
- DEFB119 (defensin beta 119)
- DIO3 (iodothyronine deiodinase 3)
- DOCK2 (dedicator of cytokinesis 2)
- DSC3 (desmocollin 3)
- ELAVL2 (ELAV like RNA binding protein 2)
- FRG1 (FSHD region gene 1)
- GSDMC (gasdermin C)
- HAND2 (heart and neural crest derivatives expressed 2)
- HOXA2 (homeobox A2)
- HOXA5 (homeobox A5)
- HOXB6 (homeobox B6)
- HOXD10 (homeobox D10)
- IL36B (interleukin 36 beta)
- KIR2DL1 (killer cell immunoglobulin like receptor, two Ig domains and long cytoplasmic tail 1)
- KIR2DL2 (killer cell immunoglobulin like receptor, two Ig domains and long cytoplasmic tail 2)
- KIR2DL3 (killer cell immunoglobulin like receptor, two Ig domains and long cytoplasmic tail 3)
- KIR2DL4 (killer cell immunoglobulin like receptor, two Ig domains and long cytoplasmic tail 4)
- KIR2DL5A (killer cell immunoglobulin like receptor, two Ig domains and long cytoplasmic tail 5A)
- KIR2DL5B (killer cell immunoglobulin like receptor, two Ig domains and long cytoplasmic tail 5B)
- KIR2DP1 (killer cell immunoglobulin like receptor, two Ig domains pseudogene 1)
- KIR2DS1 (killer cell immunoglobulin like receptor, two Ig domains and short cytoplasmic tail 1)
- KIR2DS2 (killer cell immunoglobulin like receptor, two Ig domains and short cytoplasmic tail 2)
- KIR2DS3 (killer cell immunoglobulin like receptor, two Ig domains and short cytoplasmic tail 3)
- KIR2DS4 (killer cell immunoglobulin like receptor, two Ig domains and short cytoplasmic tail 4 (gene/pseudogene))
- KIR2DS5 (killer cell immunoglobulin like receptor, two Ig domains and short cytoplasmic tail 5)
- KIR3DL1 (killer cell immunoglobulin like receptor, three Ig domains and long cytoplasmic tail 1)
- KIR3DL2 (killer cell immunoglobulin like receptor, three Ig domains and long cytoplasmic tail 2)
- KIR3DL3 (killer cell immunoglobulin like receptor, three Ig domains and long cytoplasmic tail 3)
- KIR3DP1 (killer cell immunoglobulin like receptor, three Ig domains pseudogene 1)
- KIR3DS1 (killer cell immunoglobulin like receptor, three Ig domains and short cytoplasmic tail 1)
- KRTAP10-1 (keratin associated protein 10-1)
- KRTAP10-10 (keratin associated protein 10-10)
- KRTAP10-11 (keratin associated protein 10-11)
- KRTAP10-12 (keratin associated protein 10-12)
- KRTAP10-2 (keratin associated protein 10-2)
- KRTAP10-3 (keratin associated protein 10-3)
- KRTAP10-4 (keratin associated protein 10-4)
- KRTAP10-5 (keratin associated protein 10-5)
- KRTAP10-6 (keratin associated protein 10-6)
- KRTAP10-8 (keratin associated protein 10-8)
- KRTAP10-9 (keratin associated protein 10-9)
- LCE1B (late cornified envelope 1B)
- LCE1C (late cornified envelope 1C)
- LCE1E (late cornified envelope 1E)
- LCE1F (late cornified envelope 1F)
- LHX1 (LIM homeobox 1)
- LRG1 (leucine rich alpha-2-glycoprotein 1)
- MIA2 (MIA SH3 domain ER export factor 2)
- MIR105-1 (microRNA 105-1)
- MIR105-2 (microRNA 105-2)
- MIR127 (microRNA 127)
- MIR767 (microRNA 767)
- MPP1 (MAGUK p55 scaffold protein 1)
- MSL3 (MSL complex subunit 3)
- MSL3B (MSL complex subunit 3B)
- NEUROG2 (neurogenin 2)
- NKX6-1 (NK6 homeobox 1)
- NSDHL (NAD(P) dependent 3-beta-hydroxysteroid dehydrogenase NSDHL)
- OOEP (oocyte expressed protein)
- OR10J5 (olfactory receptor family 10 subfamily J member 5)
- OR1C1 (olfactory receptor family 1 subfamily C member 1)
- OR1F1 (olfactory receptor family 1 subfamily F member 1)
- OR1F2P (olfactory receptor family 1 subfamily F member 2 pseudogene)
- OR1S1 (olfactory receptor family 1 subfamily S member 1)
- OR1S2 (olfactory receptor family 1 subfamily S member 2)
- OR2AT4 (olfactory receptor family 2 subfamily AT member 4)
- OR52B4 (olfactory receptor family 52 subfamily B member 4)
- OR5D18 (olfactory receptor family 5 subfamily D member 18)
- OR9G1 (olfactory receptor family 9 subfamily G member 1)
- OSR2 (odd-skipped related transciption factor 2)
- OTP (orthopedia homeobox)
- PAPOLB (poly(A) polymerase beta)
- PATE4 (prostate and testis expressed 4)
- PCDHA13 (protocadherin alpha 13)
- PCDHB1 (protocadherin beta 1)
- PCDHB2 (protocadherin beta 2)
- PHOX2B (paired like homeobox 2B)
- PLCZ1 (phospholipase C zeta 1)
- RBM44 (RNA binding motif protein 44)
- RDH16 (retinol dehydrogenase 16)
- RIMBP2 (RIMS binding protein 2)
- SDR42E1 (short chain dehydrogenase/reductase family 42E, member 1)
- SEL1L2 (SEL1L2 adaptor subunit of SYVN1 ubiquitin ligase)
- SIX6 (SIX homeobox 6)
- SLFN12 (schlafen family member 12)
- SLFN12L (schlafen family member 12 like)
- SNX16 (sorting nexin 16)
- SPZ1 (spermatogenic leucine zipper 1)
- SSR4 (signal sequence receptor subunit 4)
- SULT1C3 (sulfotransferase family 1C member 3)
- SULT1C4 (sulfotransferase family 1C member 4)
- SWAP70 (switching B cell complex subunit SWAP70)
- TAF1 (TATA-box binding protein associated factor 1)
- TAF1L (TATA-box binding protein associated factor 1 like)
- TARM1 (T cell-interacting, activating receptor on myeloid cells 1)
- TMPRSS12 (transmembrane serine protease 12)
- TNFSF11 (TNF superfamily member 11)
- ZDBF2 (zinc finger DBF-type containing 2)
